cyclin-dependent protein serine/threonine kinase inhibitor activity
Candida tropicalis MYA-3404, Gene Ontology annotations

Binds to and stops, prevents or reduces the activity of a cyclin-dependent protein serine/threonine kinase.

Identifier: GO:0004861
Synonyms: cyclin dependent protein kinase inhibitor activity
Parent terms: is a cyclin-dependent protein serine/threonine kinase regulator activity; is a protein serine/threonine kinase inhibitor activity
Aspect: molecular function
Evidence codes: IEA electronic annotation

Genes annotated directly (1):
- SOL1 (Sol1p): enables, IEA
